Set: PMC193633-gb-2003-4-7-r46-s3.xls-Terms With Genes Up C U118-Gene
Species: Homo sapiens
Database: Enrichr library Rummagene signatures
Study: PMC193633
Set type: gene sets mined from supplementary tables of open-access papers
Resource: https://rummagene.com/

Labelled up (208):
RRS1, ATP2B1, FKBP1C, MCM3, GABRB1, ATP6V1A, ATP5PO, NPC1, CEBPB, GNG11, SLC1A5, GLIPR1, ARNT, STC1, CKS2, ADM, SLC20A1, ODC1, GLO1, MCM7, KMT2A, FOSL1, ENPP2, SSTR5, IP6K2,
TSFM, SLC25A1, PDXK, MAPK14, DUSP6, AMD1, PITPNB, LRP8, KPNA2, ITPR1, MTHFD1, RTCA, RRAS2, RIT1, GGH, PTS, KLF4, NMI, IFRD1, ST3GAL1, UBE2M, ATR, BYSL, ATP6V0C, PAFAH1B2,
PDHA1, SNRPC, UBE2G1, ZNF274, PIK3R4, ACSL1, HSD17B10, MELK, RORB, PFKP, PC, METAP1, H2AX, TXN, MGLL, NCBP2L, SRPK1, TCP1, QDPR, CLTA, GALE, MT1X, COX4I1, MT2A, KIT,
BMPR1A, ITGA2, MRPL3, MNAT1, COX5A, DYRK2, CDK16, RND3, CCNB1, LDHB, NAPA, RAE1, SNRPGP15, TFRC, KCNMA1, PFKM, FEN1, CARS1, SDHA, SLC35A2, CHAF1A, DTYMK, CLN3, ATP6V1C1, MIPEP,
RFC4, TFCP2, MTHFD2, VEGFA, ME2, CYC1, DDR1, EPHA2, RAN, UBE2L3, FOXC2, CTSV, NCBP2, AOX1, TOP2A, GCHFR, NARS1, LMAN2, CNBP, MCM2, FOXM1, CCNA2, SRSF9, CDK4, KIF22,
GOT2, STAM, VRK1, ABHD2, SNRPG, SLC25A5, CKS1B, LDLR, MTIF2, IGFBP4, TKT, IFI30, LIF, GYPC, MAPK9, PPP1R7, LTA4H, SRP19, MPI, PLAU, PAICS, IDH1, SCG5, PLAUR, ACO2,
AXL, HMOX1, TFAM, DNM1L, ATP6V1B2, UBE2L5, GRK5, CCND3, MMP1, SERPINB2, RAD54L, PRKAA1, UGCG, AKR1B1, CDK5R1, SUCLG1, ELOC, ELF4, SLC25A11, CDC27, NR3C1, HGF, STX3, ACO1, SOD2,
LSS, PLA2G4A, TFPI2, PSMC6, MCM4, FOXF2, NDUFA9, ZNF148, THBD, HPCAL1, CCT2, DCTN6, B4GALNT1, ATP5MC3, HK1, SNRPF, POLR2I, DHCR24, DNAJC7, SHMT1, PRIM1, PRPSAP1, STK25, SNRPB, GLI1,
HOXD9, HINT1, SC5D, FKBP1A, EXOSC9, GTF2H1, CTSL, DUSP5
